Organism: Caenorhabditis elegans
Source: WormEnrichr library Anatomic Associations WormBase 2018
Set type: genes associated with an anatomical structure

Genes (9):
- ced-10 (Ras-related protein ced-10)
- npr-1 (Neuropeptide receptor npr-1)
- snf-11 (Transporter)
- sng-1 (Synaptogyrin homolog 1)
- unc-25 (Glutamate decarboxylase;Glutamate decarboxylase 1)
- unc-42 (Homeobox protein unc-42)
- unc-46 (Lysosome-associated membrane glycoprotein 5)
- unc-47 (Vesicular GABA transporter)
- unc-55 (Nuclear hormone receptor unc-55)

Gene set: VD12(WBbt:0004587)
